polysaccharide metabolic process
Homo sapiens, Harmonizome dataset GO Biological Process Annotations 2015

The chemical reactions and pathways involving a polysaccharide, a polymer of many (typically more than 10) monosaccharide residues linked glycosidically. (Gene Ontology, GO_0005976)

Link: http://amigo.geneontology.org/amigo/term/GO:0005976
Set type: biological process

Genes (75):
RPS27A, PYGM, PPP1R3D, MANBA, PYGL, G6PC1, CHIT1, NHLRC1, GCK, GYG1, NDST1, TCF7L2, PCDH12, GBE1, PHKB, AKT1, ADRB1, MGAM, HAS3, HAS2, PHKA2, PHKG1, NANS, HAS1, PPP1CC,
GAA, UBA52, PGM1, PGM2L1, PPP1R3A, B3GNT1, PGM2, DPAGT1, IL6ST, CSGALNACT2, PPP1R3B, PPP1CA, NR1D1, PYGB, PPP1R1A, PPP1R3E, PPP1R2, UGP2, AGL, PHKG2, CSGALNACT1, B3GNT8, UBB, CPS1, PER2,
GSK3B, PPP1CB, GSK3A, PRKAG3, CHST7, GYS1, GAL3ST3, PGM5, CHST1, PHKA1, ALG1, GYG2, B3GNT3, UBC, CHIA, PRKAG2, B3GNT4, AKT2, PPP1R3C, GNMT, GYS2, STK40, EXT2, EXT1, B3GNT2
